Organism: Mus musculus
Source: Enrichr library ESCAPE
Set type: gene sets from embryonic stem cell studies: binding targets, perturbation responses, interactions and screen hits
Resource: http://www.maayanlab.net/ESCAPE/

Up-regulated or higher (1059):
Cebpd Satb2 Tff3 Wnt7a St8sia5 Smarca2 Meis1 Gm14137 Nos1 Pnlip Ctla2a I830134H01Rik 1700052I22Rik Usp48 Lamc2 Tdh Dlx5 Cmtm1 Wscd1 Dnajc6 Sobp Pcdh20 Dtx3l Fbxw10 Npr3
Wdr20rt Rgma Naalad2 Lancl3 Fcgr2b Cryab Prdm8 Prss16 Macrod1 Gm4990 Chst2 Dlx6os2 Cers6 Stk33 Scel Or52r1c Ypel5 Myo5c Becn2 Esx1 9530039L23Rik Ccdc39 AU015836 Hs3st3b1 5033426E14Rik
Spp1 Or10al4 Tcf23 Emp1 Irx2 Muc16 EG665946 Ank2 Arhgef28 Cbfa2t3 Lmna Obscn Srrm4os Nfatc4 Pou6f1 Taf7l2 Pepf Ablim2 Rgs8 Arsb Sertad2 Slc25a20 Ablim1 Cbln1 Tdpoz8
Magec2 Mycl D6Ertd160e Kitl Lmx1a C330004M20Rik Cxcl14 Chst8 C1ql3 Cldn5 Ccdc172 Nlrc3 Bach2 Rapgef3 Prox1 Adgrf5 Icam2 Jakmip1 Sbk3 Tas2r116 Gm867 Fndc3b 2310008N11Rik Slc38a3 Cyp26a1
Gpat3 Slfn9 Mat1a Or13g1 Gad1 Abca4 Ptger2 Zbtb44 Gjc2 Mvp Myo1b Sapcd1 D630039A03Rik Eogt Vil1 Kit Adam23 Ets1 Slc29a1 Ptgfrn Col5a2 Ebf2 Meis2 LOC105246914 Fabp7
Gsta1 Idh2 Or1e22 Gm5891 Saa3 Grip2 Msh5 Hoxa10 Sfrp1 Sox6 Onecut2 Cfap144 She Krt9 Ccdc110 Fbxw13 Rgs2 Trim72 Enkur Jam2 Snai2 Tdpoz4 5830411K21RIK Grid2ip EG666692
Cdo1 Abtb2 Camkmt Hnmt Lax1 Nrp2 Smyd1 Heg1 Rnf183 Hoxc10 Neurod1 Rnf135 H2bc22 Pom121l2 Pdcl2 Trim36 Vmn1r67 Fam217a Prr15 Plscr1 Igfbp5 G730013B05Rik Synpo2l Serpina11 EG625670
Kif26b LOC432488 Dct Ccdc3 Serpinh1 BC016579 Rtn4rl1 9130015A21Rik Doc2b Pdgfc Myl4 Stambpl1 Amigo2 Arhgef15 Gatd3a Col9a3 Serpinb1c Gstm1 Them7 Atp9a Ptpn22 Map4k3 Tdpoz5 Dram2 Tex19.2
Cstad Or4f6 Gm11837 9130230N09Rik Sypl2 Serinc5 Npy St8sia6 Notum Vstm2l Inha Arhgap32 Dync1i1 Kcnt1 Myo18a Paqr9 Rab27a 5033430I15Rik Gm5576 Mest LOC433944 Tmem64 Prkcb Lats2 Snx7
Cadm3 Meox2 Nrcam Myo5b Pcdh17 Lmo7 Cd46 Tpo 1700013G24Rik Atoh1 Macf1 Lama1 Xlr5a Ttn Casq2 Arhgap31 Stat4 Ppp1r26 5730510P18Rik Shisa2 Prss35 5330413P13Rik Fbrsl1 Tmem106a Cables1
Cdh20 Hrc Trav7d-6 Kng1 Man2a1 Susd2 Ubtfl1 Ifng Gm8229 Ptprz1 H3c13 Tet2 Ttc22 Echdc3 Slc16a9 Cyp26b1 Cdhr1 Or4d6 Ptgs1 Gpc3 Pygo1 Slain2 Arhgap6 Pcdhga3 Trpc6
Klhl29 Apobec2 Fstl5 Ttc28 Deptor Irag2 Fmo1 Gm9895 Mir9-2hg Ptf1a Pcdhb12 Sox21 Kcnip2 Zfp42 Bmal1 Pdzk1 Dcstamp USP-PS Dner 2310065F04Rik Elk3 Ceacam1 Robo4 Rnf122 4921511C10Rik
Cyp2a4 Phc2 Bcl6 Flg2 Kcnk12 Camkv Dact1 Prmt8 Slc12a2 Nfkbia Ighv6-7 Zc3hav1 Ict1os Ifngr2 1810007D17Rik Cpne6 Arsi 2200001K16Rik Cep112 Zeb2 Fam169b Usp9y Slc28a3 Cited4 Crygb
Ift70b 1700024G13Rik Fam25a Prkag1 Psd3 Gjd3 Frmd4a Npas4 Rnf152 Nkx2-2 Atp11b 1700001K23Rik Lyn Pgam2 Pacsin1 Selenop Col5a3 Cacna1s Apod Nr4a2 Cmya5 Cacng1 Parm1 Afap1l1 Pla2g4e
6430548M08Rik Plekha2 Klhdc8b LOC675962 Usp46 Nkain4 Irf2 Hoxa2 Zfp264 Rab11fip5 Fibin Arhgef17 Tppp3 Polr3gl Or8b40 Cyp2j5 Snx29 Foxl2 Cfap299 Mst1r Plscr2 Tiam2 Tmem247 Ccr7 Fn3k
Gadd45b Spesp1 Egfl6 Stfa2 Pramel17 Foxg1 Pgap1 Tubb2a B430209F14Rik Col14a1 Cd274 BC013712 Nr5a2 Cpe 9030625G05Rik Tgm3 1700022F17Rik 1700042O10Rik Accsl Cass4 Endou Cacna2d3 D230017M19Rik BC046404 Bmp6
Kansl1l Antxr2 Calcb Prkar2a Zfp560 Tbx3 Kcna6 Timp1 Emp2 Irgm1 Plcb1 Klhl41 Tuba1a Dmrta2 Ddit4l Cd2 Dpys 9530019H20Rik Tlnrd1 Hhip Tnik Tdrd7 Neurod5 Ebi3 9330162G02Rik
Kcns3 Mast4 Msc Slit2 Crygf Sct Kalrn Agtrap Pabpc6 Ecscr Hesx1 Rnf141 Wnt5a 8430408J09Rik E330010L02Rik Cd109 Bhmt Blnk 2900011G08Rik Vwa3a Anxa5 Oas2 Pramel6 Dlx1as Cdhr4
Uaca Ldhal6b Lmcd1 Stom E130202H07Rik Adamtsl1 Dock10 Cadps2 Arsa Shroom3 Mical2 Pla2r1 Pla1a Jdp2 Myh7 Uba7 Flvcr2 Myo5a 4930484I04Rik Prdm1 Styxl2 Tmem132d Nqo1 Prss46 Nf2
Acp3 Neat1 BC061237 Adrb1 Prr9 Gm20556 Efnb1 C030013E06Rik Vmn1r174 Nr2f1 Cabs1 Dock5 Apcdd1 Cd59a Phlda1 Fgd4 Dnaja4 Ccdc169 Pramel4 Ahsp Mef2d A630012P03Rik 5730405O15Rik Ttc9b Tpsg1
AI854517 Igh-VX24 Oc90 Tnnc1 2210409E12Rik Ces5a Mroh8 Zfp60 EST974366 Acot9 Gzmm D230046O15Rik Slc2a4 Lrpap1 Cphx1 EG226955 Rnf182 Pdgfb Tpm3 Afap1l2 Rbfox1 Hoxd9 Calcoco2 Ly75 Ino80
Fgr Ankrd66 Klf14 BC032203 Tcl1 Tnnt1 Arhgap20 Onecut1 Nrk Nlrp4f Txlnb Ppp1r18os Dlx4 Xpnpep2 Lix1 Ptges3l Stard8 Gsdma2 Jph2 Alcam Tbx18 Gm6306 Asb4 Lilrb4a Cnpy1
Zfp352 Sprr2a1 Otud6a Kank4 Cstdc1 Cfap61 Igsf1 Sgms1 Rhoq Gm1070 Hspb3 Eya1 Dnai1 Acot10 Cacna1c Ppp1r16b Ly6g6e Mrln Apol7b Rspo2 Cyp11a1 Lrrn2 Atp12a Foxd4 Cep55
Slc8a1 Diaph1 Creb3l2 Dmgdh Bcl2l15 Hbb-bh1 Mgll Mx2 Calca Pla2g7 Spats1 Samd5 Hspb2 Or10a5 1110002O04Rik Fam81a Alpk3 Sgcz Ecrg4 Fabp3 Adgrg2 A630010A05Rik Gmpr Pou6f2 Apold1
Glis3 Prkcg A830073O21Rik Gjc3 Wnt5b Sorbs1 Ca7 AU018829 Hoxd8 Zfpm2 Mgat5b Foxc1 Inafm2 A630081D01Rik Ccnd2 Ankrd34a 2700033N17Rik Lhx9 S100a14 Tafa3 Serpina1c Prep Slc4a3 Rimbp2 Rap1a
Phlpp1 Foxa1 Smarcd3 Bst1 Col4a6 Osbpl3 Lix1l Smpdl3a Rab6b Art5 Cdkl1 Uba2 Dpysl3 Hal Eif2s2 Sync Fgf1 A730049H05Rik Abcb11 Sgo2b Slitrk4 Cd96 Scg5 Vps54 Ube2e1
Vgll3 Ociad2 Or7g18 Cotl1 Htra1 Zfp710 4930578G10Rik Il6ra Asic2 Sp8 Snap91 Dleu2 Guca1a Scart1 Tfcp2l1 4831426I19RIK Frzb Msx1 Frmd3 AY761184 Klhl30 Flrt1 Foxf2 Myom2 2810459M11Rik
Aspa Alyreffm14 Ddc En2 Inka1 Tex26 Rgs16 Upk1a D430001F17Rik 1700001F09Rik Kazn Gjb3 Rbm20 Slc22a28 Clic1 Krcc1 Abcg1 Epop Cdh3 0610039H22Rik Sh3tc2 Plb1 4930430O22Rik Smim45 Ctif
Cpb2 1810062G17Rik Plekhg6 Bhmt2 Gjb4 Gchfr Zfp536 Mgat5 Alg13 Myo1f Itpka Ryr2 Tcea3 Isg15 Tcpm1 Fry Ptgs2 Lrrc63 Gbp6 Gm9124 Lrrk2 Ptprd Actn1 Meiob Ildr2
Nxf3 Fhl1 Rnf24 Rhbdl2 Notch1 Bdkrb2 Inpp5j Gja4 Igf2bp1 Padi4 Atxn1 Nrep Rasgrp1 LOC545964 Ankrd44 Actg2 Sparcl1 Ryr3 Lgr5 Eva1b Cd38 Kctd12b Saxo1 Csrp3 Myl2
Lin54 Tgfb2 AI427809 Trim16 9330199F22Rik Akap6 Arl6ip5 4930430J02Rik Asgr2 Pabpn1l Itm2a Pth1r Calml3 Abcg5 Zdhhc14 Gfra3 Pgap6 4930447I22Rik Entpd1 Cts6 St8sia1 Tmprss7 Kcnh3 Nfil3 Hbegf
Arhgap18 Gpr160 Mb Tbc1d9 Gm5820 Plau Prss23 Tdpoz1 Ffar4 Tmem63c Pde1b Plxna2 Hrct1 Saa2 Lims2 Ulk1 Ddah2 Snx10 Fgf10 Kifc3 Zfp607b Irx4 Ptprb Dnah6 Ndrg4
Clvs2 Myof 1700121N20Rik Lce3c Lrp2 Ptpn20 Ypel2 Nnmt Slc6a4 Serpine1 9030613N10Rik Cd40 Trim47 Otx1 Dlx6 Gm8437 A230055J12RIK Prlr Tm6sf1 Or2o1 Slc22a23 Lsamp Hspb8 Dab2 Lama4
Rgs20 Chrng Sel1l3 Gm38414 Celrr Foxd1 Zfp59 Tnfrsf17 Pink1 Jak2 Radx Dnaaf9 Prickle2 Aim2 Arih2 Gfod1 Ldlrad2 Itgbl1 Adcy5 Lama2 Rapgef2 Gm11346 Prnd Rab9b Pax3
Mob3c Stard13 E130102H24Rik Or8b35 Hexb Col4a5 Prnp Pip5k1a Gsn Neurog1 Rax B3galnt1 En1 Spink1 Reep1 Nuak1 C77370 Trim30a Clcnkb Fhl2 Gna14 Gdpd2 Arid5a Rhox8 GM9338
Mecom Ccn2 Serpinb1b Mroh4 Dcst1 Pkib Cntn1 Klf2 Nmnat2 Or1e1c B4galt4 Itga9 Sptbn1 Klf8 Myadml2 Cacnb4 Tdpoz3 Cops3 Clec10a Nppa Lmo2 Ankrd35 Fezf2 Tmt1b Rhcg
Crtac1 Hrnr Pax8 Nppb Lrrc34 Scn3a Tfap2b Diras2 Ccpg1 Tspan1 Prdm13 Hes3 Cryba1 Nhsl1 Gcm2 Ak3 Cfap45 Hhat Grid2 Vtcn1 F830001A07Rik Thbs1 Lrrn1 Klk1b1 Arpin
Ncam1 Fzd5 Sh3pxd2b Sod2 Klk1b5 Plcxd3 Macrod2 Btla C330004P14Rik Dusp26 Gch1 Chit1 Tnni2 Sash3 Adamts8 Sez6 Bdh2 Ttll8 Gm12680 Unc5cl Serpinb1a Kdr Aldh8a1 Sh3rf2 Atp1a4
Htr1f A130015J22Rik Pipox Trpm1 Itga11 Plin3 Rfx2 Gja3 Wdr93 Chgb Defa4 Scnn1a Pgbd5 Smtnl2 Gjb5 Ces2e Ccn3 Pmp22 Creg2 Khdc3 Ccdc190 D830030K20Rik 4933413J09Rik Nrg1 Ppp2r2c
Olig3 Ppp1r14c Pax7 Trim63 Nipal2 Dlc1 Cacna2d1 Tmc5 Acta2 Gm5600 Sp5 Dag1 Pabir2 Sfrp5 Cfap263 Ropn1 Magea9 Cps1 Loxhd1 Dlgap3 Bmp2k Cpne8 Dlx4os Akap11 4930458A03Rik
2300002M23Rik Fgl2 Acp7 Cilp Nxpe3 Mylpf Efhc1 Stxbp5l Ppm1e Arid5b Cdhr5 B3gnt2 Pramel48 Pnpla3 Cryge Adap2 Klk10 Dmrtc2 Rasd1 Tcim Gpr17 Ly6g6d Gzmg Fbxo15 Or1e1
Spaca7 Wdr95 Slc25a2 Acta1 Nlrc4 Entrep2 Mymx Crym Gprin1 Ackr4 Gabrp Stfa2l1 Gsta3 Aff3 Mrtfa AI593442 Dnase1 Irx1 Slc47a1 Spic Pter Ildr1 9530091C08Rik Ube2o Cst3
Myl3 Klhl13 Tmbim1 Btnl1 Nexn Atp2b2 Slc12a8 Tagln3 Acyp2

Down-regulated or lower (631):
Kcnj9 Trpc1 Pou4f3 B930082K07Rik Oprl1 Or8b3 Gm11961 Vrtn Naip5 Hsd11b2 Bst2 Gpr21 Krt88 Erap1 Cyyr1 Trib2 ODZ3 Wnt8a Cyp2b19 Fbln1 Cytip Mmd2 Capn15 Fzd3 Col25a1
Mettl24 4930515G16Rik Ctxn3 Brme1 Lrrc27 Tmprss11d A730060N03Rik Arhgap27 Hsd17b6 Cd207 Taf6l Cdc50b Myc Or2y10 Mcoln3 Abcc12 Gpc6 Ralyl Bcl11b Scara5 Ctxnd2 BC020535 Or51i2 Acer2 Isoc2a
Ly96 Dapl1 Dnajc11 Cysltr1 Tcam1 Syt9 1700019A02Rik Vasn Trpt1 Gm5126 Ptger4 Kcne3 Gfi1b Dlk1 Plce1 Glt1d1 Klk1b4 Plaat1 Jph1 4921533I20Rik 9430021M05Rik Vwde Ephb1 Shisa3 Cntfr
GM1467 1110032F04Rik Tmem238 Syt4 9530059O14Rik 1700003G18Rik Lrfn2 Rasl2-9 Tmem35a D630003M21Rik Zscan5b Or1n2 Platr5 Fads2 Arhgap24 ABP1 Gdap1 Iqcf5 Nap1l5 Slc9a2 Ocm Kif21a C230037E05RIK Lipt2 Capn3
Hs6st2 Has3 Myrfl Zfy2 Rfx6 Shank2 Ankrd9 St8sia3 Tmem184a Clnk Prps2 Bahcc1 Coxfa4l2 Ephx4 Gramd1c Aatk Ldlrad4 1700016A09Rik Pde2a Mup4 Mcc C8a Slitrk5 Eci3 Kctd16
Lrp8 Suv39h1 Prom2 Gse1 Macc1 Itgb8 Steap2 Ldha Acp6 Gdf1 Il31 Arl4d Slc6a8 Myrf 0610005C13Rik Hinfp Lrrc10 Flt3l Tmem45b Slc6a1 Epor Srek1 Tmem252 Cytl1 Slc19a3
Prph2 3110099E03Rik Steap1 Slc20a2 Ms4a20 Npas2 Pcsk9 Plek2 Apln Prm2 Hoxa9 Zcchc18 9930014A18Rik Gm5301 Slc28a2 Or12d2 Sncaip V1RA3 Dusp9 Gng12 Amz1 C230053D17Rik Arhgap22 Nanos3 Qprt
Cripto 4933406F09Rik Nkd2 Ube2dnl1 Pou4f2 Lratd2 Rdh8 Zfp874b Fgf14 Crabp2 Irgm2 Gm266 Defa-rs10 Phactr3 Ccnd1 Pnliprp2 Irx5 Ramp2 Cntn5 Kcna1 Ceacam18 Lypd6b Nxph1 Vmn1r23 Kpna7
Pdyn Npas1 Krt73 Or14a260 5031410I06Rik Odad4 4930529C04Rik 1700012E03Rik Cracd Gm6419 C130036L24Rik Zfp493 Ldoc1 Gatm Rbp7 Dipk1b 4930452G13Rik Or5b21 6720475J19Rik Gpx6 BC025920 Neurog3 Zmynd8 Mal2 4833422M21Rik
LOC633716 Dido1 Spink5 Tmem100 Or1i2 Or56b2 Lef1 Hoxb1 Ppp1r9a Ca3 Arhgef9 Slc17a6 Cyp7b1 Cxcl10 Krt17 Sack1b 3100002H09Rik Ren2 Il22b Dnmt3a Cep83os Shbg C1qtnf9 Cox7b2 Pla2g10
C1qtnf2 4930453H23Rik D930015M05Rik Psors1c2 Epha1 Gm973 Pbx1 Olfr242 Il7 Cdk2ap1 Pla2g10os Il17re Fam236e Mup8 D830050J10Rik RP23-394O9.3 Ms4a4d Colec12 H2bc27 Klra7 Cpz Ncbp2as2 Ssty2 Slc6a13 Tfpi2
Epas1 Hlf Cacnb2 LOC545174 H2bc18 Socs4 RP23-382C19.4 Ftcd Lat2 Lcat Pou3f1 Slc35f1 Wnt3 Fancd2 Marveld3 Cdh26 9130001E16Rik Dmkn Cyp4f15 Pitx2 Irx3 Nkx3-1 Zfp629 Cyp2s1 2900041M22Rik Srst
Calcr Acer1 Galr2 Ctss Dok2 Atoh7 Cul9 Hbq1b Lypd6 Tmpo Trim12c LOC665276 C230012O17Rik Prok2 A130038J17Rik Aadac D030051J21Rik Cyp19a1 Calr4 Thbs4 Kcnq3 Hapln4 Cdcp1 Spaca1 Tafa4
Prr15l Bicdl2 Rnase12 Frem3 BC066135 4930533B18Rik Rhox4c Rab17 Kcnj3 Adamts19 Tnni3k Slitrk3 Snx33 Adgrb3 Mrc2 Kbtbd13 Lrrc31 9330159F19Rik Tal1 Mfrp Taar2 1700048O20Rik Ahrr Hmcn1 Cfap206
Snn Rpl10a-ps2 1700086P04Rik Zfp467 Il20ra P3h2 Spmip9 Mfap3l Hsbp1l1 Psmb9 Fam236c Card11 Tmem213 Tmem54 Cnga3 Cxcl12 Ovol1 Or8k35 4930461L14Rik Fabp12 Prr5l 4933422A05Rik Mpped1 Krt79 Flt3
Slc23a2 D5Ertd605e B130020M22RIK Gm1322 Lrrc2 Efnb2 Asprv1 Idi2 Ccdc194 Ccno Bglap3 Cfap77 Mageb11 MSZF17 Slc35d3 Sult1c2 Thsd7a Snca Rxrg Fxyd4 5730424H11Rik Or2y1g A030001D20Rik AI646023 Tmem178b
Pdzph1 Pcdha4 Nsg2 Chst15 Bnipl Spaca6 Adipoq Hbq1a Kcns1 Kis2 A930001C03Rik AI597468 Tph2 Kif6 Xdh Hoxb4 Fgf15 Mpzl3 Tmem45a E230001N04Rik Gm525 Cdh10 Prss8 Slc26a9 Rasd2
Ptpru Fbxo16 Lamtor2 Timp4 Dlgap1 Elmod1 Smim5 Gabra2 Gal3st1 Clca1 Zfp9 Atp6v0a4 Grp Zdhhc19 Edn2 Fam240a GM6250 Mos Gm7932 Apon Soat1 Zfp68 Nefm Nmnat3 Fgf8
Cnksr3 Prss42 P3h4 Or6c76b Caln1 Pfn4 Qrich2 Inhbb Hr Dennd2d Tic1 Mmp25 Sox11 Batf3 1600014C23Rik Ca2 Fcor Pantr1 Nkain2 Hdx Otx2os1 1700011B04Rik Rfpl4b Slc16a10 Actl10
Rad51ap2 Pde4b Mab21l4 4933428M09Rik Ptger3 Has2 Slc10a4 Cabp4 Ntrk2 Slc41a2 Crlf1 1700031C06Rik Elovl3 D830035M03Rik H2-T22 Rnd3 Tsx 4930448I18Rik Cldn7 Cidec Crispld2 Gm20558 Fam184b Pde5a Hoxb5
Faxc TCRA-V8 Or5m11b Hydin Artn Sult2b1 Mfsd2a Bcl11a Prss22 Ggta1 Stox2 A330094K24Rik BC040756 Lad1 Oog2 Jade2 Hoxb13 Vmn1r212 Grm6 Mup20 1700016J18Rik Fank1 Hycc2 Rab19 H2-M3
Rassf9 Myoz3 Dleu7 Rragb Cyp2b23 Il1rl2 Figla Gm9949 Slc5a4b Angpt2 Dnmt3b Lrrc3b Nmi Cthrc1 Or10h28 Arl4c 4931422A03Rik Slc1a3 Col26a1 Gm5468 Scnn1b Foxp1 Slc22a7 Rnase2b Pdzd2
Kcnj10 Fkbp10 Wdr72 Gabrr1 Fads6 Slc26a4 Pou3f3 Cmtm8 Ido1 Cyp2j9 Tspan8 Hpgd Fam53b AI481877 Tppp P2ry2 Mybphl Sohlh1 Pwwp2b 9130401L11Rik Or5p69 Fam131b Atp7b Igtp Or14a258
Zfp583 Sult1b1 Rassf6 Psca BC055111 Vmn1r33 Chst13 4930502E09Rik Fam3b Apol8 Nkx6-3 Plcd1 Or10d5 5930430L01Rik Zfp169 Zfp454 RP23-64F17.3 1700003E16Rik Hopx Myo1g Arrb1 Rerg Gabra3 Frmd7 Utp14b
Lyzl4 Avpr1a Hoatz Bmyc Slc35f3 9430065F17Rik 9430085M18Rik Krt16 C530005A16Rik Rasl12 Mt4 Clec4g Syndig1l Sned1 LOC433082 Trim67 Svip Rxfp1 Alox15 Or5b117 Scg3 Oprk1 3110083C13Rik Lrriq1 2610528J11Rik
Dcn Mafk H1f6 3110045C21Rik Cldn11

Set: MEF2C-19796622
Study: PMID:19796622
